Organism: Pseudomonas aeruginosa PAO1
Source: Gene Ontology annotations
Aspect: molecular function
Evidence codes: IBA biological aspect of ancestor; IEA electronic annotation

Genes annotated directly (1):
- maiA: enables, IEA; IBA

Genes annotated directly: enables, IBA (5):
PA0467, PA0473, PA2473, PA3844, PA4401

GO term: maleylacetoacetate isomerase activity
Catalysis of the reaction: 4-maleylacetoacetate = 4-fumarylacetoacetate.
Identifier: GO:0016034
Parent terms: is a cis-trans isomerase activity
